Organism: Sus scrofa
Source: Gene Ontology annotations
Aspect: molecular function
Evidence codes: IBA biological aspect of ancestor; IEA electronic annotation; ISS sequence or structural similarity

Genes annotated directly (8):
- SMARCE1 (SWI/SNF related, matrix associated, actin dependent regulator of chromatin, subfamily e, member 1): enables, IBA; IEA
- CTNNB1 (catenin beta 1): enables, IBA; IEA
- JUP (junction plakoglobin): enables, IBA
- NR0B2: enables, IBA
- NR0B1: enables, IBA; IEA; ISS
- NCOA2: enables, IEA; IBA
- NCOA3: enables, IEA; IBA
- NCOA1: enables, IEA; IBA

Genes annotated directly: enables, IEA (21):
TCF7L2 BCAS3 PPARGC1A NR1I2 NSD1 PROX1 MED1 EP300 HIF1A NCOR1 ARID1A SNW1 SMARCD3 NRIP1 CRY1 NCOA7 CRY2 MYOD1 TADA3 TRIP4 TRIM24

Further genes annotated to more specific terms (58):
PAGR1, PPARGC1B, TCF21, ESR1, NR1H4, PRAME, FOXH1, RNF6, GTF2B, DDX54, TMF1, LRIF1, PADI2, LATS1, KDM3A, TAF10, RARB, KDM1A, DNAAF4, KDM5D, WIPI1, MED4, TRIM68, LEF1, LCOR,
PRMT2, RNF14, MED30, MED13, TACC1, TAF11, MED16, MED17, CALR, TOB2, KDM4C, VDR, RARG, CNOT1, MMS19, DCAF13, BRD8, SMARCA4, RXRA, SRARP, TAF7, NR4A1, ZBTB7A, YWHAH, THRAP3,
NR4A2, DAXX, MED12, ZNF366, GTF2H1, DCAF1, ARID5A, NKX3-1

GO term: nuclear receptor binding
Binding to a nuclear receptor protein. Nuclear receptor proteins are DNA-binding transcription factors which are regulated by binding to a ligand.
Identifier: GO:0016922
Synonyms: ligand-dependent nuclear receptor binding; nuclear hormone receptor binding
Parent terms: is a RNA polymerase II-specific DNA-binding transcription factor binding
Child terms with annotated genes: nuclear estrogen receptor binding (25); nuclear progesterone receptor binding (1); nuclear glucocorticoid receptor binding (6); nuclear vitamin D receptor binding (6); nuclear retinoic acid receptor binding (11); nuclear thyroid hormone receptor binding (17); nuclear androgen receptor binding (20)
